Organism: Mus musculus
Source: miEAA, GO Annotations indirect mature

microRNAs (10):
mmu-miR-129-5p, mmu-miR-149-5p, mmu-miR-30a-5p, mmu-miR-30b-5p, mmu-miR-30c-5p, mmu-miR-30d-5p, mmu-miR-30e-5p, mmu-miR-3108-5p, mmu-miR-384-5p, mmu-miR-504-5p

microRNA set: macrophage colony-stimulating factor signaling pathway (GO:0038145)
